# congenital disorder of glycosylation type IIw

Organism: Xenopus tropicalis
Source: Alliance of Genome Resources disease annotations
Evidence codes: IEA electronic annotation

A congenital disorder of glycosylation type II that is characterized by liver dysfunction, coagulation deficiencies, and profound abnormalities in N-glycosylation of serum specific proteins and that has material basis in heterozygous mutation in the G6PT1 gene (SLC37A4), which encodes glucose-6-phosphate translocase, on chromosome 11q23.

Associated genes (1):
- slc37a4 (solute carrier family 37 member 4): implicated via orthology, IEA based on SLC37A4 (Hsa)

Identifier: DOID:0051051
Synonyms: CDG2W
Parent terms: is a congenital disorder of glycosylation type II; is a autosomal dominant disease
